negative regulation of bone remodeling
Homo sapiens, Harmonizome dataset GO Biological Process Annotations 2023

Any process that stops, prevents, or reduces the frequency, rate or extent of bone remodeling. (Gene Ontology, GO_0046851)

Link: http://amigo.geneontology.org/amigo/term/GO_0046851
Set type: biological process
Association: gene-biological process associations from curated gene annotations
Measurement: association by literature curation

Genes (12):
CALCA, CARTPT, GPR137, GPR137B, GREM1, IL6, INPP5D, P2RX7, SFRP1, TMEM119, TNFAIP3, UBASH3B
